SYT5 (Homo sapiens): relations recorded in curated interaction databases

SYT5 interacts with ATP6V1C2 (IntAct/BioGRID) [PMID 26186194, 28514442, 33961781]; DNAJC5 (IntAct/BioGRID) [PMID 29997244]; HTR6 (IntAct/BioGRID) [PMID 28298427]; MAPT (IntAct) [PMID 35063084]; NEU2 (BioGRID) [PMID 33961781]; NRXN1 (HPRD) [PMID 8901523]; PALM2AKAP2 (IntAct/BioGRID) [PMID 26186194, 28514442, 33961781]; POLR2E (IntAct/BioGRID) [PMID 21900206]; RAB1A (IntAct/HPRD) [PMID 16169070]; SHANK3 (IntAct/BioGRID) [PMID 21653829]; SYT1 (IntAct/BioGRID) [PMID 26186194, 28514442, 33961781]; SYT2 (BioGRID) [PMID 33961781]; SYT3 (HPRD) [PMID 10531343].